Organism: Homo sapiens
Source: DISEASES (Jensen lab), knowledge channel; confidence from 1 to 5

Genes annotated directly (1):
- CLN6 (CLN6 transmembrane ER protein): confidence 5, MedlinePlus

Term: neuronal ceroid lipofuscinosis 6A
A neuronal ceroid lipofuscinosis that is characterized by progressive decline of neurologic function, including visual deterioration in most, cognitive impairment, loss of motor function, and seizures and has material basis in homozygous mutation in the CLN6 gene on chromosome 15q21-q23.
Identifier: DOID:0110729
Synonyms: CLN6; CLN6A; neuronal ceroid lipofuscinosis 6; neuronal ceroid lipofuscinosis 6 variable age of onset
Parent terms: is a autosomal recessive disease; is a neuronal ceroid lipofuscinosis
